# mastocytosis

Organism: Homo sapiens
Source: Harmonizome dataset GeneRIF Biological Term Annotations
Set type: biological term
Association: gene-biological term associations from literature-supported statements describing functions of genes
Measurement: association by literature curation

OMIM mapping confirmed by DO. [LS]. (Human Disease Ontology, DOID_350)

Genes (34):
- RUNX1 (RUNX family transcription factor 1)
- FGFR1 (fibroblast growth factor receptor 1)
- PDGFRA (platelet derived growth factor receptor alpha)
- NTRK2 (neurotrophic receptor tyrosine kinase 2)
- IL2RA (interleukin 2 receptor subunit alpha)
- NRAS (NRAS proto-oncogene, GTPase)
- CRHR1 (corticotropin releasing hormone receptor 1)
- JAK2 (Janus kinase 2)
- TET2 (tet methylcytosine dioxygenase 2)
- BCL2 (BCL2 apoptosis regulator)
- NTRK3 (neurotrophic receptor tyrosine kinase 3)
- KIT (KIT proto-oncogene, receptor tyrosine kinase)
- NTF3 (neurotrophin 3)
- NTF4 (neurotrophin 4)
- NTRK1 (neurotrophic receptor tyrosine kinase 1)
- TPSAB1 (tryptase alpha/beta 1)
- IL6R (interleukin 6 receptor)
- NGF (nerve growth factor)
- FIP1L1 (factor interacting with PAPOLA and CPSF1)
- IL5RA (interleukin 5 receptor subunit alpha)
- TPSB2 (tryptase beta 2)
- BCL2L1 (BCL2 like 1)
- ASXL1 (ASXL transcriptional regulator 1)
- IL13 (interleukin 13)
- PDCD1 (programmed cell death 1)
- IL6 (interleukin 6)
- CRH (corticotropin releasing hormone)
- DNMT3A (DNA methyltransferase 3 alpha)
- CTSG (cathepsin G)
- CD2 (CD2 molecule)
- CBL (Cbl proto-oncogene)
- KITLG (KIT ligand)
- RASGRP4 (RAS guanyl releasing protein 4)
- TNFRSF8 (TNF receptor superfamily member 8)
